# WAY-112309

Organism: Homo sapiens
Source: Probes & Drugs

Targets (9):
- ALDH1A1 (aldehyde dehydrogenase 1 family member A1): biochemical pActivity 4.6
- CYP1A2 (cytochrome P450 family 1 subfamily A member 2): biochemical pActivity 5.65
- CYP2C19 (cytochrome P450 family 2 subfamily C member 19): biochemical pActivity 5.25
- CYP2D6 (cytochrome P450 family 2 subfamily D member 6 (gene/pseudogene)): biochemical pActivity 4.7
- GAA (alpha glucosidase): biochemical pActivity 4.8
- HPGD (15-hydroxyprostaglandin dehydrogenase): biochemical pActivity 4.5
- KDM4E (lysine demethylase 4E): biochemical pActivity 4.5
- LMNA (lamin A/C): biochemical pActivity 5.1
- POLB (DNA polymerase beta): biochemical pActivity 4.6
